Organism: Drosophila melanogaster
Source: FlyEnrichr library GO Biological Process 2018
Set type: genes annotated to a Gene Ontology biological process

Genes (56):
vib, chn, lolal, Doc1, kay, Ddx1, step, tws, ems, mirr, Hmgs, BthD, cora, a6, Eip63E, Dronc, blp, kn, phtm, exu, Elba1, bic, Atpalpha, ash1, Sema1b,
Egfr, lark, grp, KCNQ, spo, Yp3, Trf, Deaf1, Hsc70-4, Myc, elav, Vps28, Wee1, upd1, CycB, Sema5c, gw, drk, CtBP, Smurf, Smn, oc, wbl, SelG, mei-41,
Mo25, Vha13, cdi, Bx42, alphaTub67C, InR

Set: embryo development ending in birth or egg hatching (GO:0009792)
